Undifferentiated pancreatic progenitor cell, Pancreas
Homo sapiens, CellMarker 2.0

Papers: Single-cell resolution analysis of the human pancreatic ductal progenitor cell niche. Proceedings of the National Academy of Sciences of the United States of America 2020 (PMID 32354994)
Tissue: Pancreas
Condition: normal

Marker genes (1):
- SPP1 (secreted phosphoprotein 1): experiment (PMID 32354994)
